Organism: Caenorhabditis elegans
Source: WormBase anatomy annotations

Genes expressed here (12):
- B0228.7 (S-methyl-5'-thioadenosine phosphorylase): uncertain, WBPaper00002318
- elt-2 (Transcription factor elt-2): WBPaper00040986; WBPaper00003129
- F22B7.9 (uncharacterized protein): WBPaper00002318
- F53H8.3 (Major facilitator superfamily (MFS) profile domain-containing protein): WBPaper00005281
- hcp-3 (Histone H3-like centromeric protein hcp-3): uncertain, WBPaper00005281
- hlh-2 (Helix-loop-helix protein hlh-2): WBPaper00002826
- med-1 (GATA-type domain-containing protein): WBPaper00004636
- nhr-79 (Nuclear hormone receptor family member nhr-79;Nuclear receptor domain-containing protein): WBPaper00040986; WBPaper00005281
- pha-4 (Defective pharyngeal development protein 4): WBPaper00040986; WBPaper00002565; WBPaper00031983
- rsks-1 (Ribosomal protein S6 kinase beta): WBPaper00005281
- srh-2 (G protein-coupled receptor;Serpentine Receptor, class H): WBPaper00002197
- unc-32 (V-type proton ATPase 116 kDa subunit a 1): WBPaper00002318

Genes expressed here: WBPaper00040986 (32):
- nhr-68 (NR LBD domain-containing protein;Nuclear hormone receptor family member nhr-68)
- hmg-1.2 (High mobility group protein 1.2)
- rbm-26 (C3H1-type domain-containing protein;RRM domain-containing protein)
- egl-27 (Egg-laying defective protein 27;GATA-type domain-containing protein)
- pgp-2 (ABC-type xenobiotic transporter)
- F16B12.6 (DUF7747 domain-containing protein)
- zip-9 (BZIP domain-containing protein)
- lgmn-1 (legumain)
- myrf-2 (Myelin regulatory factor homolog 2, N-terminal)
- lin-26 (Transcription factor lin-26)
- sma-9 (Transcription factor sma-9)
- mel-28 (Protein mel-28)
- mml-1 (BHLH domain-containing protein;Protein WBSCR14 homolog)
- nhr-69 (Nuclear hormone receptor family member nhr-69)
- dpy-31 (Zinc metalloproteinase dpy-31)
- eef-1A.1 (Elongation factor 1-alpha)
- die-1 (C2H2-type domain-containing protein)
- swsn-7 (ARID domain-containing protein;SWI/SNF chromatin remodeling complex subunit swsn-7)
- tbx-11 (Putative T-box protein 11)
- dhhc-10 (Palmitoyltransferase)
- saeg-2 (Suppressor of activated egl-4 protein 2)
- attf-2 (AT hook Transcription Factor family)
- T22C8.3 (C2H2-type domain-containing protein)
- elt-6 (Transcription factor elt-6)
- sup-37 (C2H2-type domain-containing protein)
- pbrm-1 (Bromo domain-containing protein;HMG box domain-containing protein)
- lin-13 (Zinc finger protein lin-13)
- ceh-41 (Homeobox domain-containing protein)
- tps-2 (Alpha,alpha-trehalose-phosphate synthase;Trehalose-6-phosphate phosphatase C-terminal domain-containing protein)
- ges-1 (Gut esterase 1)
- nhr-49 (NR LBD domain-containing protein;Nuclear hormone receptor family member nhr-49)
- ceh-21 (Homeobox protein ceh-21)

Structure: Ealp
embryonic cell
Identifier: WBbt:0006546
Parent terms: is a E lineage cell; is a embryonic cell
